# serine-type endopeptidase activity

Organism: Drosophila melanogaster
Source: Gene Ontology annotations
Aspect: molecular function
Evidence codes: EXP inferred from experiment; IBA biological aspect of ancestor; IDA direct assay; IEA electronic annotation; IGI genetic interaction; IKR key residues; IMP mutant phenotype; ISM sequence model; ISS sequence or structural similarity; NAS non-traceable author statement; TAS traceable author statement

Catalysis of the hydrolysis of internal, alpha-peptide bonds in a polypeptide chain by a catalytic mechanism that involves a catalytic triad consisting of a serine nucleophile that is activated by a proton relay involving an acidic residue (e.g. aspartate or glutamate) and a basic residue (usually histidine).

Genes annotated directly (203):
- Ser8: enables, IEA; IBA; ISM PMID:12568721; ISM PMID:30367934
- Sp212: enables, IEA; ISM PMID:30367934
- CG18180: enables, IEA; ISM PMID:12568721; ISM PMID:30367934
- rho-4: enables, IDA (has input Krn; part of epidermal growth factor receptor ligand maturation; has input grk; part of epidermal growth factor receptor ligand maturation; has input spi) PMID:12169630; IMP (has input spi; part of epidermal growth factor receptor ligand maturation) PMID:25970241; IEA; IBA
- CG32523: enables, IEA; IBA; ISM PMID:12568721; ISM PMID:30367934
- CG5246: enables, IEA; ISM PMID:12568721; ISM PMID:30367934
- CG33226: enables, IEA; IBA; ISM PMID:30367934
- CG33160: enables, IEA; IBA; ISM PMID:30367934
- CG6462: enables, IEA; ISM PMID:12568721; ISM PMID:30367934
- Jon99Fii: enables, IEA; ISM PMID:30367934
- Send2: enables, IEA; IBA; ISM PMID:30367934
- CG3650 (uncharacterized protein): enables, IEA; IBA; ISM PMID:12568721; ISM PMID:30367934
- CG11529: enables, IEA; ISM PMID:12568721; ISM PMID:30367934
- CG17477: enables, IEA; ISM PMID:30367934
- CG30083: enables, IEA; IBA; ISM PMID:30367934
- CG16749: enables, IEA; IBA; ISM PMID:12568721; ISM PMID:30367934
- spirit: enables, IEA; ISM PMID:12568721; ISM PMID:30367934
- CG17571: enables, IEA; IBA; ISM PMID:12568721; ISM PMID:30367934
- Jon99Ci: enables, IEA; ISM PMID:30367934
- flz: enables, IEA; ISM PMID:12568721; ISM PMID:30367934
- CG10469: enables, IEA; ISM PMID:12568721; ISM PMID:30367934
- CG12256: enables, IEA; IBA; ISM PMID:12568721; ISM PMID:30367934
- iotaTry: enables, IEA; IBA; ISM PMID:12568721; ISM PMID:30367934
- CG18735: enables, IEA; IBA; ISM PMID:12568721; ISM PMID:30367934
- CG30289: enables, IEA; IBA; ISM PMID:30367934
- CG9649: enables, IEA; ISM PMID:30367934
- CG18754: enables, IEA; ISM PMID:12568721; ISM PMID:30367934
- CG32260: enables, IEA; ISM PMID:30367934
- Sp7: enables, IEA; IBA; ISM PMID:12568721; ISM PMID:19546158; 1 more
- CG1299: enables, IEA; ISM PMID:12568721; ISM PMID:30367934
- CG31681: enables, IEA; IBA; ISM PMID:30367934
- Jon66Ci: enables, IEA; ISM PMID:30367934
- CG3589: enables, IEA; IBA; ISS PMID:22758915
- CG9631: enables, IEA; ISM PMID:30367934
- CG14227: enables, IEA; IBA; ISM PMID:30367934
- CG14780: enables, IEA; IBA; ISM PMID:12568721; ISM PMID:30367934
- Fur2: enables, IDA PMID:1512259; IGI with Fur1 PMID:19433798; IEA; IBA
- ClpP: enables, IMP (has input bsf) PMID:28814717; IEA; IBA
- CG30088: enables, IEA; IBA; ISM PMID:30367934
- CG7142: enables, IEA; IBA; ISM PMID:12568721; ISM PMID:30367934
- Jon66Cii: enables, IEA; ISM PMID:12568721; ISM PMID:30367934
- CG3700: enables, IEA; ISM PMID:12568721; ISM PMID:30367934
- CG7542: enables, IEA; ISM PMID:12568721; ISM PMID:30367934
- teq: enables, IEA; ISM PMID:12568721; ISM PMID:30367934
- Phae1: enables, IEA; IBA; ISM PMID:12568721; ISM PMID:30367934
- CG5255: enables, IEA; ISM PMID:12568721; ISM PMID:30367934
- CG8170: enables, IEA; ISM PMID:12568721; ISM PMID:30367934
- CG16710: enables, IEA; ISM PMID:12568721; ISM PMID:30367934
- Jon25Biii: enables, IEA; ISM PMID:30367934
- CG30098: enables, IEA; ISM PMID:30367934
- Jon74E: enables, IEA; ISM PMID:12568721
- CG3916: enables, IEA; IBA; ISM PMID:12568721; ISM PMID:30367934
- Jon65Aiii: enables, IEA; ISM PMID:30367934
- CG30371: enables, IEA; ISM PMID:12568721; ISM PMID:30367934
- HtrA2: enables, IMP PMID:17397804; IDA PMID:17557079; IMP PMID:17557079; IMP PMID:18259196; 2 more
- Ser12: enables, IEA; IBA; ISM PMID:12568721; ISM PMID:19546158; 1 more
- Jon44E: enables, IEA; ISM PMID:12568721; ISM PMID:30367934
- CG30031: enables, IEA; IBA; ISM PMID:19546158; ISM PMID:30367934
- CG9737 (uncharacterized protein): enables, IEA; ISM PMID:12568721; ISM PMID:30367934
- CG3355: enables, IEA; IBA; ISM PMID:12568721; ISM PMID:30367934
- Fur1 (Furin 1): enables, IDA PMID:1545235; IGI with Fur2 PMID:19433798; IEA; IBA
- CG31219: enables, IEA; ISM PMID:12568721; ISM PMID:30367934
- CG30082: enables, IEA; IBA; ISM PMID:30367934
- CG31269: enables, IEA; ISM PMID:30367934
- CG32808: enables, IEA; IBA; ISM PMID:30367934
- CG32277: enables, IEA; IBA; ISM PMID:12568721; ISM PMID:30367934
- CG31265: enables, IEA; ISM PMID:12568721; ISM PMID:30367934
- ru (roughoid): enables, IDA (has input Krn; part of epidermal growth factor receptor ligand maturation; has input grk; part of epidermal growth factor receptor ligand maturation; has input spi) PMID:12169630; IDA (has input S; has input spi; part of epidermal growth factor receptor ligand maturation) PMID:17304216; IDA (has input spi; has input S) PMID:18369317; IMP (has input spi; part of epidermal growth factor receptor ligand maturation) PMID:20957186; 2 more
- amon: enables, EXP PMID:10749852; IEA; IBA
- CG43336: enables, IEA; ISM; ISM PMID:30367934
- CG6865: enables, IEA; IBA; ISM PMID:12568721; ISM PMID:30367934
- CG30025: enables, IEA; IBA; ISM PMID:19546158; ISM PMID:30367934
- Jon99Cii: enables, IEA; IBA; ISM PMID:12568721; ISM PMID:30367934
- CG11037: enables, IEA; IBA; ISM PMID:12568721; ISM PMID:30367934
- CG30286: enables, IEA; ISM PMID:30367934
- CG11670: enables, IEA; ISM PMID:12568721; ISM PMID:30367934
- CG30091: enables, IEA; ISM PMID:30367934
- CG34458: enables, IEA; IBA; ISM PMID:30367934
- MP1 (Melanization Protease 1): enables, IDA (has input spz; part of Toll receptor ligand protein activation cascade) PMID:37319131; IEA; ISM PMID:12568721; ISM PMID:30367934
- CG17234: enables, IEA; IBA; ISM PMID:12568721; ISM PMID:19546158; 1 more
- SPE: enables, IDA (has input spz; part of innate immune response) PMID:16399077; IDA (has input spz; part of Toll receptor ligand protein activation cascade) PMID:37319131; TAS; IEA; 3 more
- CG14892: enables, IEA; IBA; ISM PMID:12568721; ISM PMID:30367934
- rho-7: enables, IEA; IBA
- Send1: enables, IEA; IBA; ISM PMID:12568721; ISM PMID:19546158; 1 more
- CG5909: enables, IEA; ISM PMID:12568721; ISM PMID:30367934
- CG43742: enables, IEA; ISM PMID:30367934
- CG43335: enables, IEA; ISM; ISM PMID:30367934
- CG11843: enables, IEA; ISM PMID:12568721; ISM PMID:30367934
- CG10041: enables, IEA; ISM PMID:12568721; ISM PMID:30367934
- etaTry (etaTrypsin): enables, IEA; IBA; ISM PMID:12568721; ISM PMID:30367934; 1 more
- CG9372: enables, IEA; ISM PMID:12568721; ISM PMID:30367934
- Try29F: enables, IEA; IBA; ISM PMID:12568721; ISM PMID:30367934; 1 more
- CG33458: enables, IEA; ISM PMID:30367934
- CG9676: enables, IEA; IBA; ISM PMID:12568721; ISM PMID:30367934
- Hayan (hayan): enables, IEA; ISM PMID:12568721; ISM PMID:30367934
- Jon65Aii: enables, IEA; ISM PMID:12568721; ISM PMID:30367934
- CG32374: enables, IEA; IBA; ISM PMID:12568721; ISM PMID:30367934
- CG8299: enables, IEA; IBA; ISM PMID:12568721; ISM PMID:30367934
- CG11664: enables, IEA; ISM PMID:30367934
- CG16998: enables, IEA; ISM PMID:12568721; ISM PMID:30367934
- Jon99Fi: enables, IEA; ISM PMID:30367934
- CG8952: enables, IEA; ISM PMID:12568721; ISM PMID:30367934
- CG12133 (uncharacterized protein): enables, IEA; ISM PMID:12568721; ISM PMID:30367934
- CG32755 (uncharacterized protein): enables, IEA; ISM PMID:30367934
- CG14642: enables, IEA; ISM PMID:12568721; ISM PMID:19546158; ISM PMID:30367934
- CG33159: enables, IEA; IBA; ISM PMID:30367934
- Jon65Aiv: enables, IEA; ISM PMID:12568721; ISM PMID:30367934
- psh: enables, IMP (part of positive regulation of Toll signaling pathway; part of positive regulation of antifungal peptide production) PMID:12098703; IEA; ISM PMID:12568721; ISM PMID:30367934
- CG33461: enables, IEA; ISM PMID:12568721; ISM PMID:30367934
- CG32270: enables, IEA; IBA; ISM PMID:30367934
- CG10764: enables, IEA; ISM PMID:12568721; ISM PMID:30367934
- Jon25Bii: enables, IEA; ISM PMID:12568721; ISM PMID:30367934
- Corin: enables, IEA; ISM PMID:12568721; ISM PMID:30367934
- CG31954: enables, IEA; IBA; ISM PMID:12568721; ISM PMID:30367934
- CG17404: enables, IEA; IBA; ISM PMID:12568721; ISM PMID:30367934
- Ser7: enables, IEA; ISM PMID:12568721; ISM PMID:30367934
- Jon99Ciii: enables, IEA; IBA; ISM PMID:12568721; ISM PMID:30367934
- CG6592: enables, IEA; ISM PMID:12568721; ISM PMID:30367934
- CG11192 (uncharacterized protein): enables, IEA; IBA; ISM PMID:12568721; ISM PMID:30367934
- Ser6: enables, IEA; IBA; ISM PMID:12568721; ISM PMID:30367934
- CG10232: enables, IEA; ISM PMID:12568721; ISM PMID:30367934
- CG4815: enables, IEA; ISM PMID:12568721; ISM PMID:30367934
- CG8329: enables, IEA; ISM PMID:12568721; ISM PMID:30367934
- CG32376: enables, IEA; IBA; ISM PMID:30367934
- CG8870 (uncharacterized protein): enables, IEA; ISM PMID:12568721; ISM PMID:30367934
- CG17239: enables, IEA; IBA; ISM PMID:12568721; ISM PMID:19546158; 1 more
- CG10405: enables, IEA; IBA; ISM PMID:12568721; ISM PMID:30367934
- CG4914: enables, IEA; IBA; ISM PMID:12568721; ISM PMID:30367934
- CG10663: enables, IEA; IBA; ISM PMID:12568721; ISM PMID:30367934
- CG3795: enables, IEA; IBA; ISM PMID:12568721; ISM PMID:30367934
- CG30375: enables, IEA; ISM PMID:30367934
- CG12951: enables, IEA; IBA; ISM PMID:12568721; ISM PMID:30367934
- CG30187: enables, IEA; ISM PMID:30367934
- CG4613: enables, IEA; IBA; ISM PMID:12568721; ISM PMID:30367934
- rho: enables, IDA (has input spi; part of epidermal growth factor receptor ligand maturation) PMID:11672524; IDA PMID:11672525; IGI with spi PMID:11672525; IMP PMID:11672525; 9 more
- CG11911: enables, IEA; IBA; ISM PMID:12568721; ISM PMID:30367934
- CG13744: enables, IEA; ISM PMID:12568721; ISM PMID:30367934
- CG18179 (uncharacterized protein): enables, IEA; ISM PMID:12568721; ISM PMID:30367934
- CG31220: enables, IEA; ISM PMID:30367934
- CG11836: enables, IEA; IBA; ISM PMID:12568721; ISM PMID:30367934
- grass: enables, IEA; ISM PMID:12568721; ISM PMID:30367934
- CG30287: enables, IEA; IBA; ISM PMID:30367934
- CG1304: enables, IEA; IBA; ISM PMID:12568721; ISM PMID:30367934
- Jon25Bi: enables, IEA; ISM PMID:30367934
- deltaTry: enables, IEA; IBA; ISM PMID:30367934
- CG30283: enables, ISM PMID:30367934
- Sb: enables, IEA; ISM PMID:12568721; ISM PMID:30367934
- CG11313: enables, IEA; IBA; ISM PMID:12568721; ISM PMID:30367934
- ea: enables, IDA (has input spz; part of dorsal/ventral axis specification) PMID:12421704; IDA PMID:1425342; IDA (has input spz) PMID:14667416; IDA (has input SPE) PMID:16399077; 8 more
- CG11841: enables, IEA; ISM PMID:12568721; ISM PMID:30367934
- epsilonTry: enables, IEA; IBA; ISM PMID:12568721; ISM PMID:30367934
- yip7 (yippee interacting protein 7): enables, IEA; ISM PMID:12568721; ISM PMID:30367934
- lambdaTry: enables, IEA; IBA; ISM PMID:12568721; ISM PMID:30367934
- CG18636: enables, IEA; ISM PMID:30367934
- CG4053 (uncharacterized protein): enables, IEA; ISM PMID:12568721; ISM PMID:30367934
- CG11912: enables, IEA; IBA; ISM PMID:12568721; ISM PMID:30367934
- CG13430: enables, IEA; IBA; ISM PMID:12568721; ISM PMID:30367934
- modSP: enables, IEA; ISM PMID:12568721; ISM PMID:30367934
- thetaTry: enables, IEA; IBA; ISM PMID:12568721; ISM PMID:30367934
- Jon65Ai (Jonah 65Ai): enables, IEA; ISM PMID:12568721; ISM PMID:30367934
- CG17475: enables, IEA; ISM PMID:12568721; ISM PMID:30367934
- CG32271: enables, IEA; IBA; ISM PMID:12568721; ISM PMID:30367934
- Phae2: enables, IEA; IBA; ISM PMID:12568721; ISM PMID:30367934
- CG7432: enables, IEA; ISM PMID:12568721; ISM PMID:30367934
- gd (gastrulation-defective): enables, IDA PMID:10922064; IDA (has input snk) PMID:11296245; IDA (has input snk) PMID:20638387; IMP (has input snk) PMID:22578419; 3 more
- alphaTry: enables, IEA; IBA; ISM PMID:12568721; ISM PMID:30367934
- Erasp: enables, IDA (has input Diap1; part of positive regulation of endoplasmic reticulum stress-induced intrinsic apoptotic signaling pathway) PMID:37464094; IEA; ISM PMID:30367934
- CG7829: enables, IEA; IBA; ISM PMID:12568721; ISM PMID:30367934
- CG30087: enables, IEA; ISM PMID:30367934
- l(2)k05911: enables, IEA; IBA; ISM PMID:12568721; ISM PMID:30367934
- CG30002: enables, IEA; ISM PMID:30367934
- S1P: enables, IEA; IBA
- CG11668: enables, IEA; ISM PMID:12568721; ISM PMID:30367934
- Np: enables, IEA; ISM PMID:12568721; ISM PMID:30367934
- rho-6: enables, IEA; IBA
- CG9294: enables, IEA; IBA; ISM PMID:12568721; ISM PMID:30367934
- CG8172: enables, IEA; ISM PMID:12568721; ISM PMID:30367934
- CG1773: enables, IEA; ISM PMID:12568721; ISM PMID:30367934
- snk: enables, IDA (has input ea) PMID:11296245; IDA PMID:20638387; TAS; IEA; 2 more
- CG34290: enables, IEA; IBA; ISM PMID:30367934
- CG34409: enables, IEA; ISM PMID:12568721; ISM PMID:30367934
- CG32269: enables, IEA; IBA; ISM PMID:12568721; ISM PMID:30367934
- CG33459: enables, IEA; ISM PMID:30367934
- CG43110: enables, IEA; ISM PMID:30367934
- CG6041: enables, IEA; IBA; ISM PMID:12568721; ISM PMID:30367934
- CG30288: enables, IEA; IBA; ISM PMID:30367934
- ndl: enables, IMP PMID:28179368; IMP (has input ndl) PMID:9735365; IEA; ISM PMID:12568721; 1 more
- zetaTry: enables, IEA; IBA; ISM PMID:12568721; ISM PMID:30367934
- CG33462: enables, IEA; ISS; ISM PMID:12568721; ISM PMID:30367934
- CG30414: enables, IEA; IBA; ISM PMID:12568721; ISM PMID:30367934
- CG9733: enables, IEA; IBA; ISM PMID:12568721; ISM PMID:30367934
- gammaTry: enables, IEA; IBA; ISM PMID:30367934
- betaTry: enables, IEA; IBA; ISM PMID:12568721; ISM PMID:30367934
- CG10587: enables, IEA; IBA; ISM PMID:12568721; ISM PMID:30367934
- CG4927: enables, IEA; ISM PMID:12568721; ISM PMID:30367934
- Sems: enables, IEA; IBA; ISM PMID:12568721; ISM PMID:30367934
- tpr: enables, IEA; IBA; ISM PMID:12568721; ISM PMID:30367934
- CG11842: enables, IEA; ISM PMID:12568721; ISM PMID:30367934
- CG10472: enables, IEA; ISM PMID:12568721; ISM PMID:30367934
- stet: enables, IDA (has input grk; part of epidermal growth factor receptor ligand maturation) PMID:11782411; IDA (has input Krn; part of epidermal growth factor receptor ligand maturation; has input grk; part of epidermal growth factor receptor ligand maturation; has input spi) PMID:12169630; IEA; IBA
- CG10477: enables, IEA; ISM PMID:30367934
- CG14760: enables, IEA; ISM PMID:12568721; ISM PMID:30367934
- CG6048: enables, IEA; ISM PMID:12568721; ISM PMID:30367934

Genes annotated directly: enables, IEA (12):
CG11110 CG13318 CG17572 CG2528 CG31200 CG33460 CG3505 CG5355 CG9240 Lon TppII twr

Shown not to apply (69):
- CG1632 (uncharacterized protein): enables, IKR PMID:12568721; IKR PMID:30367934
- mas (masquerade): enables, IKR PMID:12568721; IKR PMID:30367934
- CG9897 (uncharacterized protein): enables, IKR PMID:12568721; IKR PMID:30367934
- CG31266 (uncharacterized protein): enables, IKR PMID:12568721; IKR PMID:30367934
- CG13318 : enables, IKR PMID:12568721; IKR PMID:30367934
- CG40160 (uncharacterized protein): enables, IKR PMID:30367934; IBA
- CG8738 (uncharacterized protein): enables, IKR PMID:12568721; IKR PMID:30367934
- CG9672 (uncharacterized protein): enables, IKR PMID:12568721; IKR PMID:30367934
- CG14088 (uncharacterized protein): enables, IKR PMID:12568721; IKR PMID:30367934
- CG32833 (uncharacterized protein): enables, IKR PMID:12568721; IKR PMID:30367934
- CG31200 : enables, IKR PMID:30367934
- aqrs (aquarius): enables, IKR PMID:30367934
- CG4650 (uncharacterized protein): enables, IKR PMID:12568721; IKR PMID:30367934
- CG8586 (uncharacterized protein): enables, IKR PMID:12568721; IKR PMID:30367934
- CG4259 (uncharacterized protein): enables, IKR PMID:12568721; IKR PMID:30367934
- CG34130 (uncharacterized protein): enables, IKR PMID:30367934
- rho-5 (rhomboid-5): enables, IDA PMID:21439629
- CG32834 (uncharacterized protein): enables, IKR PMID:30367934
- CG17242 (uncharacterized protein): enables, IKR PMID:12568721; IKR PMID:30367934
- CG4477 (uncharacterized protein): enables, IKR PMID:30367934
- CG14990 (uncharacterized protein): enables, IKR PMID:12568721; IKR PMID:30367934; IBA
- CG15873 (uncharacterized protein): enables, IKR PMID:12568721; IKR PMID:30367934
- CG5390 (uncharacterized protein): enables, IKR PMID:12568721; IKR PMID:30367934; IBA
- CG31827 (uncharacterized protein): enables, IKR PMID:12568721; IKR PMID:30367934; IBA
- CG42694 (uncharacterized protein): enables, IKR PMID:30367934
- CG4271 (uncharacterized protein): enables, IKR PMID:12568721; IKR PMID:30367934
- sphe (spheroide): enables, IKR PMID:12568721; IKR PMID:30367934
- CG31267 (uncharacterized protein): enables, IKR PMID:30367934
- CG13527 (uncharacterized protein): enables, IKR PMID:12568721; IKR PMID:30367934
- CG43124 (uncharacterized protein): enables, IKR PMID:30367934
- CG18557 (uncharacterized protein): enables, IKR PMID:12568721; IKR PMID:30367934; IBA
- CG18420 (uncharacterized protein): enables, IKR PMID:12568721; IKR PMID:30367934
- CG30323 (uncharacterized protein): enables, IKR PMID:30367934
- CG31780 (uncharacterized protein): enables, IKR PMID:30367934
- CG31205 (uncharacterized protein): enables, IKR PMID:30367934
- CG34437 (uncharacterized protein): enables, IKR PMID:30367934
- CG4653 (uncharacterized protein): enables, IKR PMID:12568721; IKR PMID:30367934
- scaf (scarface): enables, IKR PMID:12568721; IKR PMID:30367934
- CG4998 (uncharacterized protein): enables, IKR PMID:12568721; IKR PMID:30367934
- sphinx2 (sphinx2): enables, IKR PMID:12568721; IKR PMID:30367934
- intr (intrepid): enables, IKR PMID:30367934
- CG3505 : enables, IKR PMID:12568721; IKR PMID:30367934
- CG33127 (uncharacterized protein): enables, IKR PMID:30367934
- CG33460 : enables, IKR PMID:30367934
- CG17572 : enables, IKR PMID:12568721; IKR PMID:30367934
- CG34436 (uncharacterized protein): enables, IKR PMID:30367934
- CG33465 (uncharacterized protein): enables, IKR PMID:30367934
- SPH93 (Serine protease homolog 93): enables, IKR PMID:12568721; IKR PMID:30367934; IBA
- CG18223 (uncharacterized protein): enables, IKR PMID:12568721; IKR PMID:30367934
- CG34171 (uncharacterized protein): enables, IKR PMID:30367934
- CG30283 : enables, IKR PMID:12568721
- CG4793 (uncharacterized protein): enables, IKR PMID:12568721; IKR PMID:30367934; IBA
- CG43125 (uncharacterized protein): enables, IKR PMID:30367934
- CG34295 (uncharacterized protein): enables, IKR PMID:30367934
- CG34129 (uncharacterized protein): enables, IKR PMID:12568721; IKR PMID:30367934
- CG18563 (uncharacterized protein): enables, IKR PMID:12568721; IKR PMID:30367934; IBA
- CG18477 (uncharacterized protein): enables, IKR PMID:30367934
- CG6067 (uncharacterized protein): enables, IKR PMID:30367934
- CG3117 (uncharacterized protein): enables, IKR PMID:12568721; IKR PMID:30367934; IBA
- CG31326 (uncharacterized protein): enables, IKR PMID:12568721; IKR PMID:30367934
- CG3088 (uncharacterized protein): enables, IKR PMID:12568721; IKR PMID:30367934
- CG9997 (uncharacterized protein): enables, IKR PMID:15345744; IKR PMID:30367934
- CG18478 (uncharacterized protein): enables, IKR PMID:12568721; IKR PMID:30367934; IBA
- kappaTry (kappaTry): enables, IKR PMID:12568721; IKR PMID:30367934
- CG9377 (uncharacterized protein): enables, IKR PMID:12568721; IKR PMID:30367934
- sphinx1 (sphinx1): enables, IKR PMID:30367934
- CG31199 (uncharacterized protein): enables, IKR PMID:12568721; IKR PMID:30367934
- CG9673 (uncharacterized protein): enables, IKR PMID:12568721; IKR PMID:30367934
- CG33225 (uncharacterized protein): enables, IKR PMID:30367934

Complexes and other annotated entities (1):
- Signal peptidase complex: enables, NAS PMID:23573290

Identifier: GO:0004252
Parent terms: is a endopeptidase activity; is a serine-type peptidase activity
